Organism: Danio rerio
Source: FishEnrichr library GO Biological Process 2018
Set type: genes annotated to a Gene Ontology biological process

Genes (16):
- cacng2b (calcium voltage-gated channel auxiliary subunit gamma 2b)
- cacng3b (calcium voltage-gated channel auxiliary subunit gamma 3b)
- cacng7a (calcium voltage-gated channel auxiliary subunit gamma 7a)
- cacng4b (calcium voltage-gated channel auxiliary subunit gamma 4b)
- cacng5a (calcium voltage-gated channel auxiliary subunit gamma 5a)
- cacng8a (calcium voltage-gated channel auxiliary subunit gamma 8a)
- cacng3a (calcium voltage-gated channel auxiliary subunit gamma 3a)
- cacng8b (calcium voltage-gated channel auxiliary subunit gamma 8b)
- dnm3a (dynamin 3a)
- cacng2a (calcium voltage-gated channel auxiliary subunit gamma 2a)
- cacng4a (calcium voltage-gated channel auxiliary subunit gamma 4a)
- dnm2a (dynamin 2a)
- cacng7b (calcium voltage-gated channel auxiliary subunit gamma 7b)
- cacng5b (calcium voltage-gated channel auxiliary subunit gamma 5b)
- dnm1a (dynamin 1a)
- dnm1b (dynamin 1b)

Gene set: neurotransmitter receptor internalization (GO:0099590)
